DGIdb Drug Targets 2026
Organism: Homo sapiens
Source: Harmonizome
Sets of proteins targeted by drugs by data aggregation

## CYCLIC CRYPEVEIC
Genes: PIN1

## EZETIMIBE / SIMVASTATIN
Genes: SLCO1B1

## (+)-LSD
Genes: HTR7, HTR2B, HTR2C, HTR2A

## GAL-R2-DPEG24
Genes: GALR2

## Β-CYANO-L-ALANINE
Genes: CTH

## [125I]C5A (HUMAN)
Genes: C5AR2, C5AR1

## SI306
Genes: SRC

## DALUTRAFUSP ALFA
Genes: NT5E

## TETRABENAZINE
Genes: SLC18A1, SLC18A2, CYP2D6

## PSB-KK1415
Genes: GPR18

## S 17092
Genes: PREP

## ABCIXIMAB
Genes: ITGA2B, FGG, ITGB3, FGA, FGB, ITGAV

## ESTROGENS, CONJUGATED SYNTHETIC A
Genes: ESR2, ESR1

## MR-1817
Genes: TRPV1

## BETAHISTINE
Genes: HRH3, HRH1

## COMPOUND 41 [PMID: 17574411]
Genes: HMGCR

## GRP94 INHIBITOR 54
Genes: HSP90B1

## COMPOUND 36 [PMID: 21273063]
Genes: GPR119

## INCB3284
Genes: CCR2

## BSAB (CD89-CD20)
Genes: FCAR, MS4A1

## INDOLE-3-ACETIC ACID
A monocarboxylic acid that is acetic acid in which one of the methyl hydrogens has been replaced by a 1H-indol-3-yl group. (Chemical Entities of Biological Interest Ontology, CHEBI_16411)
Genes: KYAT1

## DICLOFENAC ETALHYALURONATE SODIUM
Genes: PTGS1, PTGS2

## CYCLOHEXANONE OXIME
Genes: PPARD

## NARINGIN
Genes: HPSE, SLCO1A2, UBE2N, EHMT2

## COMPOUND 2-2C [PMID: 32003560]
Genes: DYRK1A

## TRIAZINE COMPOUND PC7
Genes: PROKR1

## POMEGRANATE JUICE
Genes: CYP3A43

## AZD-5122
Genes: CXCR2

## CYCLIC GMP
Genes: CNGA1, CNGA3, PDE2A, PDE3B, PDE3A

## BQ788
Genes: EDNRB

